Organism: Homo sapiens
Source: Enrichr library TRANSFAC and JASPAR PWMs
Set type: genes with a predicted binding motif of a transcription factor near the promoter
Resource: http://jaspar.genereg.net/html/DOWNLOAD/

Genes (1301):
SNTN, BMPR2, CUTA, ZC3H11A, PARVA, NTRK1, TBK1, HGC6.3, SLC30A7, LTBR, ANGPTL2, SERPINE2, ACKR4, PCOTH, SH3PXD2B, SLC6A15, EXOSC3, HSPE1, TNNT3, TSC2, MAB21L4, C1orf198, OTP, CYP26A1, ARK2C,
NFRKB, LOC100288797, SLC30A5, GAGE6, FMR1NB, CHIC2, GLYR1, CDON, ZNF580, ANKRD33B, NUTM2A, SPMIP9, EIF5AL1, EPB41, UCN2, CSF2RB, KHDRBS1, PDGFB, COL17A1, CACNG3, THBD, ALDH8A1, PSMD9, OLFM1, C8orf74,
XCL1, DENND6B, CUX1, KCNE4, HERC1, TTC14, DGCR6, TRPV2, MEX3C, ZMYND11, CTLA4, MEOX1, USP28, PRR23C, ARL3, PSMA3, ALLC, STAT6, OLFM2, MAP4K1, KCNU1, TBX4, ASS1, EFCAB12, STBD1,
RTL8B, RABL3, DIAPH1, CEP63, ETV1, TGFB1, MSLN, RAPSN, ZNRF3, MED13L, GAGE2E, KRTAP5-2, P4HTM, SLC25A31, OPRL1, CCDC169-SOHLH2, ATP6V1A, GNAT1, SLC35A5, MYL2, C2CD2, DMKN, ACADM, PTH1R, LENG9,
NAB2, DENND6A, ZP3, GCFC2, TMEM154, NEK6, COPE, ENO1, CREB5, ZC3H18, AGAP3, MAX, PCBP1, STX18, RNF149, EDNRA, SLC33A1, ADNP2, ATP6V0D1, SLC4A2, UBE2C, GDI2, BPIFB1, ATG5, LHX2,
ABCB6, LIMK1, CMIP, SEMA6D, CIMIP1, ENG, ZNF280C, PALD1, SYT13, ALDOC, SOHLH1, EXTL2, GPT2, SPATA20, SKAP1, PDE6B, KCNT1, NOCT, COMMD3, VMA22, UBE2B, LOC645277, LSM4, SERF2, SUGP2,
HAGHL, SLC39A8, TMEM79, TBC1D3, TMED1, WFDC1, WASHC2A, SPATA2, TBC1D3F, GGT6, HHATL, IP6K1, CNPY1, VPS16, CCDC158, LRIG3, NMUR1, ADCY3, CIART, DOC2A, PRR7, ZNF202, PFN2, ZNF84, THAP5,
MED26, UGT1A1, CCL14, PTGES2, CDIP1, LCMT1, AGXT2, TMEM151A, DGKI, CLEC17A, ITGB2, MYMK, CILP, ANKRD53, TNFSF14, TREX1, TEX12, FAM3C, XG, GAS6, BHLHE41, TET2, OVOL1, PICALM, KLF15,
BST1, CR2, ABT1, DNASE1L2, GSDMD, CLPTM1L, PWP1, COX16, SMIM8, MGME1, GTF3A, CCDC110, UTS2, PC, ZNF691, MYOC, CCDC32, CFL2, PROM1, PIP4P1, DGAT2, SLC1A5, FTCD, PMPCA, TSR3,
FNDC8, ANKRD23, PTGES, FAM174C, SDF4, RGS2, KCNJ12, ZBTB40, SLC22A1, CBX5, LOC100287482, ZNF668, PLPP2, CCDC6, KLHL5, PPAT, GAGE12B, RAD9A, RGS12, KLK10, NBPF15, AQP12B, MTFR1, PRDM14, CHRNB2,
C4orf36, TBC1D3C, ING5, GLA, PER1, G0S2, MYBL2, ARID3A, PAICS, ATN1, RBM15B, TSPY2, ADGRB2, CEBPA, ZNF581, SPPL3, HEATR5B, CLEC1A, EIF1AX, EMID1, MYLK2, SF3A3, TRMU, CREBRF, ZNF718,
ZNF692, SIGLEC14, HPS4, ESRP2, APOC1, LRRC15, FAM86C1P, LRRC10B, LRFN2, HNRNPDL, NDUFAF7, TBKBP1, TBC1D20, TRAPPC9, EFEMP2, AP5Z1, PRR5, CSF2RA, HOXA9, CPLX3, VGF, MXRA8, TTYH3, UBAP2L, LTO1,
SPNS1, PPARGC1A, ALDH18A1, SYCP2, GGACT, OSGEP, TBX1, TEX35, HINFP, NRXN2, INSC, PCDHGA11, C12orf71, WFDC8, JOSD1, KLF16, ARL2, TMEM273, ULK3, TTC21B, NPY5R, ARF1, RELL1, STK17A, TXLNG,
PRSS55, TBC1D26, UMODL1, ATXN3, UTP18, AOX1, SHROOM2, NATD1, ATF1, AMDHD2, MORC2, RNF145, SSBP4, CEACAM4, TCAF1, RBMY1D, CHST10, HAS3, TPSG1, SEMA3E, ERAS, SH2B3, RYR3, AFF2, ZFP42,
TRANK1, TFDP1, HCN1, PTEN, HGF, CUX2, SLCO2B1, ATF3, CDK4, KIF26B, TRDMT1, CPT1A, OBP2A, LRRC56, GALNT9, CNPPD1, PKN1, RMC1, ANO9, MIOX, NCAPG2, LOC100287428, ZNF341, OLAH, ARL16,
HSFX1, TRAF1, SZT2, GSG1, CDH16, TSPY3, FLAD1, CBX4, SLC35A4, SLC27A1, CBS, SMNDC1, RMDN3, SCAPER, MBTD1, POTEB, PDE4A, ZNF232, TMEM171, HSFX2, FMO4, RNF113B, AGTRAP, IGF2BP3, NPC1L1,
FIS1, ZNF438, MDN1, THPO, PAFAH1B3, ARFGEF2, SET, CLCN4, DCAF12L1, PAGE2B, SLC26A10P, KLK14, STK33, RTP4, RMND1, HMGA2, SYCP1, C4A, CAPN9, MCCC2, PER3, ELFN1, ALPL, CD2BP2, ZSCAN2,
PLD6, ODF2, ANXA6, PASK, TMEM132E, UPB1, CYTH3, PGAP6, AMY2A, BTBD7, ABCC4, BRD2, ZNF616, ACTMAP, GRB14, LDHA, ADPRHL1, PDE3B, ANKRD12, HSD17B2, PBRM1, EPAS1, ARHGAP12, TBCEL, C4B,
GABRD, PEPD, ASIC1, FAF1, GALNT15, ZBTB35, SPOCD1, AFAP1, FKBP6, NAA60, UCKL1, LRRC20, SNRPA, PIP5K1C, TIMM50, LIG3, ACE, CFAP90, GPSM1, RABL2B, NDUFS6, LPGAT1, KIF2A, CCDC169, PRND,
SLC1A2, GYG2, NMRK2, SEPTIN7, DPY19L1, RBBP8NL, SYNRG, ELAVL3, GAGE13, PLEKHA6, FAM178B, SLC45A4, RITA1, TSSK3, FAM184B, ADGRE5, HSF2BP, FOXO3, ACTL10, SLC25A43, MAMDC4, LOC441617, THBS2, XXYLT1, TCEAL4,
HSD11B1L, C5orf47, EGLN2, NUP98, LRP2, THOC1, LOC100293516, BCL11B, SCN5A, MAGEA11, FAM174B, RBM4, WFS1, POLD3, CBX8, RNASEH1, GSTP1, ZNF280A, SLC16A3, ANKRD37, WDR62, SIRT1, ARAP1, FNDC3A, HERPUD1,
PPP1R1B, POTEC, ZNF613, MAP7D2, SLC22A2, ATP5F1A, SLC7A7, TMEM132E-DT, AGTPBP1, PRKAR2B, ILF3, NUP188, HCP5, PLAGL1, PLEC, MZT2B, CD40LG, SLC50A1, ATP7A, SOCS5, GET4, CD164, DHDDS, UNC5D, RIBC2,
TIMM44, ADGRA1, RNASEK, ADORA2B, MAPK3, PELP1, PGM2, GPRIN2, GPRC5B, TMEM116, ZFYVE28, POTEH, CIMAP1A, HNRNPA1, ALDOA, SETD6, OTUB2, ZNRF2, MDH1B, EHD1, GAGE8, HTATIP2, ERO1B, KIAA2013, SLC49A4,
CBR1, DFFA, UNC5B, RBMY1A1, RAP2A, SNX30, SLC22A6, ATP6V0B, TDRD1, NOD1, BMERB1, IL16, H2AZ1, HSP90B1, CLEC18C, BEND3, AKAP1, MAN1B1, TNPO2, DAD1, TRAPPC11, ARL4A, TNFSF13, GCC1, MAL2,
NTHL1, HRAS, NOL4L, SLFN14, PRKAR1B, CRMP1, TTLL10, GAGE7, SLC41A3, BCKDHA, ABCB8, SLC25A22, JMY, PDZD8, SH3TC1, EMC2, CCDC78, MRPL57, SLC6A2, XIRP2, TRIM69, ZZZ3, PPP1R27, XAGE3, AGL,
CYREN, GAGE2B, SPP2, MNMIP1, RHOT2, RPUSD4, ZNF589, ATP6V1H, BLVRB, ZNF610, SLC8A2, OSBP, UHRF1, FHL1, ZNF292, SHE, MS4A15, HAMP, NBPF3, SERPINB2, KRTAP10-4, FGL1, LAMP1, TPSAB1, MIER2,
CBY3, MKKS, CYB561, B3GLCT, GADD45B, INPP5D, CNOT4, IL11RA, CYP4F22, CHFR, BTBD16, AK4, ZNF417, NR0B2, SLC36A1, SBSN, SPG21, NR2F2, FYCO1, GABARAP, TMEM175, TESK1, HNRNPF, AATF, ALKAL2,
NOD2, SLC9A2, NRG2, IL13, CFAP100, ASB9, NUMBL, CYTH4, RTEL1, SAE1, MTMR10, GATD1, TIMM17A, TRPM8, ADGRG1, TTC3, PCDH15, C19orf47, RAB40B, SAC3D1, RAP1GAP2, NOC4L, SETD4, EIF4G1, DAZAP1,
YBX2, GAA, NDUFS5, PINK1, ERN1, DCLRE1B, SKIC8, HOXC13, ANKRD28, NAA50, CTSF, FXYD1, ZAP70, PEMT, FAM217B, PLEKHG1, FARSA, CCDC88C, CHRD, ANAPC4, CDX1, SPRR1B, HSPBAP1, EIF4E, CAMKK1,
PPP1R3B, EDEM3, CTTN, TBCB, LRFN4, PTGDR2, BCAR1, CCRL2, DNAAF5, DNPH1, KAT5, USP16, CEP89, FGFRL1, TMEM80, PSAPL1, IQSEC1, DMAC2, ARIH2OS, SLC16A1, AFF3, TCAP, KANK1, ECHDC2, NUDT14,
GNAI2, COQ4, SNX5, PANK4, COMMD3-BMI1, RPS27, PPTC7, ZNFX1, CENPM, GNAS, CLEC18B, CKMT2, WASHC2C, TLX2, BCL7C, SRC, CD2, ENKUR, RAB3IL1, UCP2, BEX3, TIMM17B, SDHAF3, RPS6KB1, LONP1,
REPIN1, ALS2, TLE4, CROCC, TSPY1, KCNIP1, SH3GL1, PNMA5, CDCA4, BRS3, GAL3ST3, TBC1D3H, SLC20A1, FAM120C, CCND3, OR2L13, GAB4, C9orf43, TERT, MROH5, FABP3, ASPH, BOLA2B, DCXR, RGS14,
MSN, BCAS3, DCPH1, C10orf53, NXT1, VMAC, HTR5A, JPH1, HLA-DRB3, CHN2, CTBP2, SACK1A, CPN2, POU2F2, CFAP157, SLC15A1, ICAM2, PLET1, PLPP4, FMR1, SCNN1B, TAF8, DRC10, PNLDC1, PRDM15,
LILRA4, VNN1, GNMT, DPM3, DIS3L2, IL40, GIMAP2, GAGE12I, S100A6, BLOC1S3, KPNA4, CNGA3, UBN1, EIF2B4, HGFAC, PEBP4, GAGE2C, CLDN19, NUTM2D, MARCHF8, ACSBG1, POLR3GL, LPIN2, CATSPERD, MTHFSD,
PIGR, FGR, KCNJ2, IRF8, EIF5A2, ORAI2, ECE2, NAPA, FKBP5, SAP25, SERPINB1, IL34, SNAI1, CFAP68, TBC1D3G, RSPO4, STAB1, HOXA1, EPOP, ODF2L, SULT4A1, TENT5B, KHSRP, APC, CDV3,
SLC12A7, RDH13, AXIN2, DVL2, TBC1D3B, DDX3Y, DDX51, C1QL2, CRISPLD2, ATG3, LTK, AMT, DERL3, USP46, CCDC154, RBMY1E, SRSF12, ACOT7, KLHL30, PRDM2, MTHFR, TMTC4, TNNT2, BBC3, MOCOS,
CD7, COPS7A, PTPRS, NR1D2, MICOS13, MTSS2, PAH, GLOD5, NADK, MED28, CHTF18, SERPINE1, WEE1, ZNF317, TJP2, AQP3, FEM1C, SLC6A14, TEF, TEX28, FBXL15, KLHL42, XRCC3, HERC2, ZNF778,
SGO1, DLX2, PLAAT2, CLCN5, CHID1, POLR3H, SLC13A3, EML4, CGREF1, TRAPPC6A, FAM3D, SNAI3, SC5D, BACH2, AGTR1, SIGLEC15, TDG, G6PC3, TLE3, TKTL1, CD226, NPVF, LZTFL1, P2RY6, DCDC2,
SMCHD1, COMMD8, MGAT3, RHOBTB2, BATF3, TNFAIP3, EPB41L4B, TBC1D28, RHBDF1, CCN4, RPS20, LSP1, DRAP1, MRPS7, KPTN, SEMA4G, SPTBN4, PIWIL1, RAD23A, SLC5A11, EGLN3, GUK1, SLC12A4, SNN, SNAP29,
GDF15, CLK4, BNC1, TMUB1, UBE2Q1, BORCS6, MINDY4, SEPTIN11, GPD1, CLN6, PCDHGA12, SHMT2, GRM8, LARP6, RBM15, C17orf75, LFNG, ANO6, AUTS2, SGTA, IRAK4, THAP3, KIR3DL2, RAD54L, ZIM3,
USP6, CLUH, LIPC, NSUN5, CDH26, SMYD3, APEX1, HDAC4, THOP1, RBBP4, UBXN11, DOCK1, P2RY11, STRBP, HES1, NPTXR, HELZ2, GAGE4, SIM2, CABLES1, RETREG1, FZR1, SSTR1, CNTRL, ZNF683,
SGMS1, PCID2, PSORS1C2, NGEF, MGLL, TRAF7, MRGPRE, GRHPR, CARD14, CLEC18A, YIF1A, DNASE1, FOXRED2, SHISA3, TMEM51, FAAP100, RHOG, SELENBP1, SEMA6B, FASN, E2F1, PDE4D, FNIP1, NUS1, PDE8A,
ZNF20, MTRNR2L4, SCGB1D1, ENTHD1, MNX1, SENP6, DPP10, HOXB7, SSH3, SNRPN, MTUS2, DMWD, SCRT2, TBX10, DENND2A, CTHRC1, SYTL4, SACK1F, SMIM19, SLC2A8, MLX, MAP1LC3C, TRMT13, TCEANC, BAX,
GPATCH2L, STK31, PCYT2, ZNF789, GTF2A1, TRIM25, DCAF13, MRPL45, VSIG2, TRIP6, IFT38, PQBP1, CCND2, ADAMTS18, PPIH, IHO1, LCORL, BMP6, ASB2, SYNGAP1, NSG2, AGPAT4, POTEG, CLCN3, ASPSCR1,
SIRT2, PILRA, GIMAP5, ZNF331, CMPK2, PROK2, ARF6, LY9, PPA2, FPR2, S100A14, TEX29, NR1D1, TMEM229B, ASB1, CLPS, BHLHA15, CDK16, ELAPOR1, EXOSC6, PPM1A, ABCA1, GCC2, NECTIN2, MTDH,
CTAGE4, PLIN3, ORMDL1, PEX3, LYAR, CD81, RAD17, IGF2BP1, MAP1S, VXN, HSPE1-MOBKL3, RGS7, TRMT44, UBE2V2, PRKCA, CCDC137, GAGE5, ACTRT2, SLC45A2, SH3BP2, ZBTB37, NEURL2, PLEKHF2, NTN3, BNIP3L,
MAFG, ALDH3B1, PTCHD3, DOP1B, C2CD4A, MRPL36, IFT27, DHX35, LHX9, MAP9, MCRIP1, KRT40, SCGB2B2, ZNF106, LIN28A, AMPD2, STX4, TOM1L2, SLC38A5, ZNF670, MUC1, TRIM46, P3H2, RHOD, RAB42,
ME3, STMN1, CCDC149, BLOC1S1, RAB17, THAP4, TMEM38B, TLE6, SCARB1, ATF6B, HABP2, TAPBPL, ZFYVE26, WDR81, FKBP11, CDK8, CA14, NAA38, SURF6, RBMY1B, CAST, CTBP1, TRPM1, KRTDAP, NIT1,
SENP7, C1QC, ACTN2, MSI2, GOLIM4, AMFR, HAPSTR1, CCDC107, KCNK16, PCGF3, DIPK2B, POTEM, CHAF1A, ZNF595, PRR4, LOC55908, EFNA1, MYO1E, MXD1, UBXN6, DZIP1, ACP5, CHRM1, MAFF, ICAM5,
SUPV3L1, MRAS, YTHDF1, KIF6, GALNS, STXBP2, DUS4L, KLF11, ARSF, TM2D3, DRC4, BOLA2, ELOVL5, FGFR4, OPCML, ZIK1, KLHL12, TRAPPC5, MAPKAPK3, NR6A1, STARD13, PPP1R13L, XKR9, HRH2, TRIP4,
BIK, TMC8, BHLHE40, SOX18, GTF3C4, NHS, WDSUB1, COMMD4, NUDT11, MICAL2, TMC6, IGF2R, CALN1, UBL4A, RALGDS, ARL10, JPH2, DPAGT1, FZD9, ATG4B, B4GALT2, BAIAP2L1, UPF2, SLC7A2, DLX4,
ATP4A, TRPV4, OTUD1, SYNJ2, CAMKV, DISC1, HPS5, ZNF197, ZNF133, EN2, CCDC183, FAM3A, CIPC, ALG3, DEFB4A, HLA-DMB, CD55, NXF5, PALM2AKAP2, PANK3, GPR68, SLC24A4, WBP2, MFGE8, DYRK1B,
DNAJA1

Gene set: MYC (human)
